# NADH dehydrogenase complex

Organism: Homo sapiens
Source: Enrichr library Jensen COMPARTMENTS
Set type: proteins located in a subcellular compartment
Resource: http://compartments.jensenlab.org/

Genes (47):
NDUFS4, NDUFB8, NDUFB11, MT-ND1, NDUFA3, NDUFV2, NDUFA2, NDUFS8, NDUFAF1, FOXRED1, NDUFA6, NDUFA10, NDUFB1, NDUFB6, NDUFAB1, NDUFS2, NDUFC2, NDUFC1, MT-ND4L, NDUFA12, NDUFS7, NDUFB4, MT-ND4, NDUFS5, NDUFA7,
NDUFB2, NDUFB5, NDUFA1, NDUFB7, MT-ND2, NDUFA13, NDUFA11, NDUFB3, NDUFV1, WDR93, NDUFB10, NDUFA8, NDUFA9, MT-ND5, COXFA4, NDUFV3, NDUFA5, NDUFS1, NDUFB9, NDUA7, MT-ND3, NDUFS6
